Organism: Homo sapiens
Source: miEAA, GO Annotations indirect mature

microRNAs (177):
hsa-miR-1-3p, hsa-miR-10b-5p, hsa-miR-1182, hsa-miR-1200, hsa-miR-1227-3p, hsa-miR-122b-3p, hsa-miR-1236-5p, hsa-miR-1247-3p, hsa-miR-1252-3p, hsa-miR-125a-3p, hsa-miR-1292-5p, hsa-miR-1296-3p, hsa-miR-1297, hsa-miR-1304-3p, hsa-miR-130b-5p, hsa-miR-132-3p, hsa-miR-146a-5p, hsa-miR-1470, hsa-miR-155-5p, hsa-miR-15a-5p, hsa-miR-16-5p, hsa-miR-181a-5p, hsa-miR-182-5p, hsa-miR-1827, hsa-miR-185-5p,
hsa-miR-186-5p, hsa-miR-192-5p, hsa-miR-193b-3p, hsa-miR-1976, hsa-miR-19a-3p, hsa-miR-19b-3p, hsa-miR-20b-5p, hsa-miR-21-3p, hsa-miR-21-5p, hsa-miR-210-3p, hsa-miR-2110, hsa-miR-212-3p, hsa-miR-215-5p, hsa-miR-23a-5p, hsa-miR-23b-5p, hsa-miR-24-3p, hsa-miR-25-5p, hsa-miR-26a-5p, hsa-miR-26b-5p, hsa-miR-30a-5p, hsa-miR-3124-3p, hsa-miR-3150b-3p, hsa-miR-3160-5p, hsa-miR-3174, hsa-miR-3175,
hsa-miR-335-3p, hsa-miR-335-5p, hsa-miR-34a-5p, hsa-miR-3667-3p, hsa-miR-373-3p, hsa-miR-375-3p, hsa-miR-377-5p, hsa-miR-3925-5p, hsa-miR-3929, hsa-miR-3942-3p, hsa-miR-4261, hsa-miR-4271, hsa-miR-4279, hsa-miR-4306, hsa-miR-4324, hsa-miR-4446-5p, hsa-miR-4465, hsa-miR-4478, hsa-miR-4481, hsa-miR-4496, hsa-miR-4510, hsa-miR-4524b-3p, hsa-miR-455-3p, hsa-miR-4633-3p, hsa-miR-4639-3p,
hsa-miR-4640-5p, hsa-miR-4644, hsa-miR-4649-3p, hsa-miR-4667-3p, hsa-miR-4689, hsa-miR-4722-3p, hsa-miR-4722-5p, hsa-miR-4723-5p, hsa-miR-4725-3p, hsa-miR-4726-3p, hsa-miR-4726-5p, hsa-miR-4727-5p, hsa-miR-4740-3p, hsa-miR-4745-5p, hsa-miR-4753-3p, hsa-miR-4755-5p, hsa-miR-4760-3p, hsa-miR-4765, hsa-miR-4768-3p, hsa-miR-4768-5p, hsa-miR-4769-3p, hsa-miR-4784, hsa-miR-483-3p, hsa-miR-484, hsa-miR-485-3p,
hsa-miR-485-5p, hsa-miR-491-5p, hsa-miR-498-5p, hsa-miR-5006-3p, hsa-miR-500b-3p, hsa-miR-5093, hsa-miR-511-5p, hsa-miR-5186, hsa-miR-539-3p, hsa-miR-544a, hsa-miR-544b, hsa-miR-550b-2-5p, hsa-miR-5584-5p, hsa-miR-5698, hsa-miR-604, hsa-miR-6077, hsa-miR-6086, hsa-miR-610, hsa-miR-6127, hsa-miR-6129, hsa-miR-6130, hsa-miR-6133, hsa-miR-627-3p, hsa-miR-642a-5p, hsa-miR-647,
hsa-miR-6499-3p, hsa-miR-6500-5p, hsa-miR-6501-3p, hsa-miR-6512-5p, hsa-miR-6516-5p, hsa-miR-658, hsa-miR-660-3p, hsa-miR-665, hsa-miR-6727-3p, hsa-miR-6731-5p, hsa-miR-6734-3p, hsa-miR-6747-3p, hsa-miR-6760-5p, hsa-miR-6762-3p, hsa-miR-6762-5p, hsa-miR-6778-3p, hsa-miR-6780b-5p, hsa-miR-6791-3p, hsa-miR-6794-3p, hsa-miR-6795-5p, hsa-miR-6796-3p, hsa-miR-6802-3p, hsa-miR-6808-5p, hsa-miR-6809-3p, hsa-miR-6817-3p,
hsa-miR-6817-5p, hsa-miR-6829-3p, hsa-miR-6830-3p, hsa-miR-6833-3p, hsa-miR-6842-3p, hsa-miR-6845-5p, hsa-miR-6858-5p, hsa-miR-6868-3p, hsa-miR-6869-5p, hsa-miR-6870-5p, hsa-miR-6872-3p, hsa-miR-6873-3p, hsa-miR-6873-5p, hsa-miR-6874-5p, hsa-miR-6884-5p, hsa-miR-6887-5p, hsa-miR-6893-5p, hsa-miR-7110-3p, hsa-miR-7111-5p, hsa-miR-7113-5p, hsa-miR-7160-5p, hsa-miR-766-5p, hsa-miR-7702, hsa-miR-8085, hsa-miR-940,
hsa-miR-99a-3p, hsa-miR-99b-3p

microRNA set: DNA strand resection involved in replication fork processing (GO:0110025)
